mitosis
Drosophila melanogaster, FlyBase phenotype annotations (phenotypic class, or the anatomical structure affected)

Genes whose perturbation gives this phenotype (52):
- asl (asterless): asl<2> PMID:11245579
- BubR1 (Bub1-related kinase): BubR1<unspecified> PMID:9914369
- Cap-G (Chromosome associated protein G): Cap-G<64> PMID:16272408; Cap-G<6> PMID:16140985
- Cdc27 (Cell division cycle 27): Cdc27<S092309>
- Cenp-C (Centromeric protein-C): Cenp-C<unspecified> PMID:16140985
- cmet (CENP-meta): cmet<Δ> PMID:10893249; cmet<Δ> (germ-line clone) PMID:10893249; cmet<1x1> (germ-line clone) PMID:10893249; 1 more
- Dna2 (DNA replication helicase/nuclease 2): Dna2<D2> PMID:108678; Dna2<D1> PMID:108678; Dna2<A1> PMID:108678
- dpa (disc proliferation abnormal): dpa<1> PMID:11290306
- dup (double parked): dup<a1> PMID:11676920; dup<a3> PMID:11676920
- eco (Establishment of cohesion): eco<EY00297> PMID:14653991; eco<1> PMID:14653991
- eff (effete): eff<tre2> PMID:9106658; eff<tre1> PMID:9106658; eff<3> PMID:9106658; 2 more
- eIF4E1 (eukaryotic translation initiation factor 4E1): eIF4E1<Scim-b> PMID:11290718; eIF4E1<Scim-a> PMID:11290718
- fzy (fizzy): fzy<3> PMID:11352929
- glu (gluon): glu<k06821a> PMID:11267866
- grp (grapes): grp<06034> PMID:10980701
- hfp (half pint): hfp<EP3058> PMID:14993190
- jumu (jumeau): jumu<Scim31> PMID:11290718
- lds (lodestar): lds<unspecified>
- lok (loki): lok<E51> PMID:12804777
- mei-41 (meiotic 41): mei-41<1> PMID:108678; mei-41<2> PMID:108678
- mei-9 (meiotic 9): mei-9<A1> PMID:108678; mei-9<b> PMID:108678; mei-9<a> PMID:108678
- mre11 (meiotic recombination 11): mre11<Δ35K1> PMID:15296751
- mus101 (mutagen-sensitive 101): mus101<lcd> PMID:11014818
- mus102 (mutagen-sensitive 102): mus102<A1> PMID:108678; mus102<D1> PMID:108678
- mus105 (mutagen-sensitive 105): mus105<A1> PMID:108678
- mus304 (mutagen-sensitive 304): mus304<unspecified> PMID:10733527
- Myb (Myb oncogene-like): Myb<2> PMID:11807028; Myb<MH107> PMID:12032301
- ncd (non-claret disjunctional): ncd<1> PMID:1691829; ncd<7> PMID:1691829
- Orc2 (Origin recognition complex subunit 2): Orc2<1> PMID:11137005; Orc2<1> PMID:11290306; Orc2<γ4> PMID:11137005; 1 more
- Orc5 (Origin recognition complex subunit 5): Orc5<unspecified> PMID:11290306; Orc5<1> PMID:11290306
- PCNA (Proliferating cell nuclear antigen): PCNA<02448> PMID:11290306
- polo (polo): polo<S025604> PMID:11352929; polo<S132408> PMID:11352929
- Pp1-87B (Protein phosphatase 1 at 87B): Pp1-87B<87Bg-3> PMID:12750335
- prod (proliferation disrupter): prod<k08810> PMID:9009204
- qrt (quartet): qrt<26> (conditional ts, maternal effect) PMID:2193767
- Rab5 (Rab5): Rab5<Scim> PMID:11290718
- rad50 (rad50): rad50<Δ5.1> PMID:15296753
- RasGAP1 (Ras GTPase activating protein 1): RasGAP1<Scim-b> PMID:11290718
- RfC4 (Replication factor C subunit 4): RfC4<Scim> PMID:11290718
- robl (roadblock): robl<Z> PMID:10402468
- san (separation anxiety): san<KG04816> PMID:14653991; san<1> PMID:14653991
- Scim12: Scim12<5> PMID:11290718; Scim12<6> PMID:11290718
- Scim24: Scim24<1> PMID:11290718
- Scim25: Scim25<1> PMID:11290718
- Scim9: Scim9<1> PMID:11290718
- sls (sallimus): sls<j1D7> PMID:11062264; sls<e4> PMID:11062264; sls<110ry-> PMID:11062264; 1 more
- SMC2 (Structural maintenance of chromosomes 2): SMC2<jsl2> PMID:16272408
- Su(var)205 (Suppressor of variegation 205): Su(var)205<1009> PMID:11901117; Su(var)205<1207> PMID:11901117
- tefu (telomere fusion): tefu<stg> PMID:15296751; tefu<Δ356> PMID:15296752; tefu<atm-6> (maternal effect, germ-line clone) PMID:15296750; 2 more
- Trl (Trithorax-like): Trl<13C> PMID:11785286; Trl<s2325> PMID:11785286; Trl<EP3184> PMID:11785286
- vih (vihar): vih<1> (maternal effect) PMID:15458643; vih<1> PMID:15458643
- wisp (wispy): wisp<11-600> PMID:10747060; wisp<14-1299> PMID:10747060; wisp<12-3147> PMID:10747060
